# abnormalities of the peripheral arteries

Organism: Homo sapiens
Source: Harmonizome dataset HPO Gene-Disease Associations
Set type: phenotype
Association: gene-phenotype associations by mapping disease genes to disease phenotypes
Measurement: association by data aggregation

Genes (120):
IL12RB2, GTF2I, TNFRSF1A, SERPIND1, STAT4, NF1, SLC19A2, ELN, PRKAR1A, TET2, IL10, LCAT, LIPC, TREX1, ACTA2, MT-TL1, ATP7A, GNAQ, GDF2, MT-ND1, MT-ND4, IKBKG, PCNT, MT-CO1, LMNA,
MT-ND5, PPARG, CBS, FOS, IDUA, COL3A1, BRAF, APOE, MT-TS2, APP, C4A, BSCL2, EFEMP2, TLR4, AKT2, ACTB, SH2B3, HLA-DPB1, NOTCH3, APOB, MYH11, MEFV, RET, PTEN, ENPP1,
LIMK1, MPL, THPO, SCNN1G, SCNN1B, MT-TS1, PTPN22, ACTG1, SNAP29, GCDH, SDHB, WRN, BEST1, RAF1, MYH9, TBL2, ZMPSTE24, CTLA4, RFC2, AGPAT2, ABCG8, JAK2, ACVRL1, ABCA1, CAV1,
CALR, GTF2IRD1, KCNJ5, NOD2, CYP27A1, HGD, MT-CO3, VHL, PRTN3, IL12B, MT-TW, KIF1B, SLC2A10, AGXT, COL4A1, GLA, FBLN5, CST3, MYH7, LPL, APOA1, SDHD, MT-ND6, EPOR, PIK3CA,
HLA-B, ABCG5, ENG, MYD88, MT-TF, MLX, MT-CO2, SMAD4, CLIP2, IL23R, BAZ1B, TNXB, SMARCAL1, TP53, MT-TH, GUCY1A1, MT-TQ, ABCC6, PTPN11, ADA2

Link: http://compbio.charite.de/hpoweb/showterm?id=HP:0005114
